Set: Autosomal spastic paraplegia type 58 ORPHA:397946
Species: Homo sapiens
Database: Enrichr library Orphanet Augmented 2021
Set type: genes associated with a disease
Resource: http://www.orphadata.org/

Genes (101):
- MTSS2 (MTSS I-BAR domain containing 2)
- TEAD4 (TEA domain transcription factor 4)
- YAP1 (Yes1 associated transcriptional regulator)
- DOCK1 (dedicator of cytokinesis 1)
- FAT1 (FAT atypical cadherin 1)
- DOCK6 (dedicator of cytokinesis 6)
- EGFR (epidermal growth factor receptor)
- FKBP9 (FKBP prolyl isomerase 9)
- ERBB2 (erb-b2 receptor tyrosine kinase 2)
- S100A16 (S100 calcium binding protein A16)
- CDR2L (cerebellar degeneration related protein 2 like)
- CDC42BPB (CDC42 binding protein kinase beta)
- CD151 (CD151 molecule (Raph blood group))
- FAM114A1 (family with sequence similarity 114 member A1)
- BOK (BCL2 family apoptosis regulator BOK)
- NIBAN2 (niban apoptosis regulator 2)
- ATP2A2 (ATPase sarcoplasmic/endoplasmic reticulum Ca2+ transporting 2)
- S100A13 (S100 calcium binding protein A13)
- NR2F2 (nuclear receptor subfamily 2 group F member 2)
- CCND1 (cyclin D1)
- PARVA (parvin alpha)
- CASKIN2 (CASK interacting protein 2)
- RHBDF1 (rhomboid 5 homolog 1)
- STARD13 (StAR related lipid transfer domain containing 13)
- SH3D19 (SH3 domain containing 19)
- WFS1 (wolframin ER transmembrane glycoprotein)
- ADCY6 (adenylate cyclase 6)
- CAP2 (cyclase associated actin cytoskeleton regulatory protein 2)
- SEMA3B (semaphorin 3B)
- TEAD1 (TEA domain transcription factor 1)
- COL12A1 (collagen type XII alpha 1 chain)
- B4GALT2 (beta-1,4-galactosyltransferase 2)
- TMEM54 (transmembrane protein 54)
- DAB2IP (DAB2 interacting protein)
- EPB41L1 (erythrocyte membrane protein band 4.1 like 1)
- TNS2 (tensin 2)
- CHST3 (carbohydrate sulfotransferase 3)
- PLCD3 (phospholipase C delta 3)
- PTPN21 (protein tyrosine phosphatase non-receptor type 21)
- EPN2 (epsin 2)
- NDST1 (N-deacetylase and N-sulfotransferase 1)
- TJP1 (tight junction protein 1)
- CTTN (cortactin)
- NHERF2 (NHERF family PDZ scaffold protein 2)
- HSPG2 (heparan sulfate proteoglycan 2)
- WWTR1 (WW domain containing transcription regulator 1)
- CCN1 (cellular communication network factor 1)
- PCGF2 (polycomb group ring finger 2)
- CAVIN1 (caveolae associated protein 1)
- NFE2L1 (NFE2 like bZIP transcription factor 1)
- KIF1C (kinesin family member 1C)
- GPC1 (glypican 1)
- PTPRF (protein tyrosine phosphatase receptor type F)
- CEP170B (centrosomal protein 170B)
- PHLDA3 (pleckstrin homology like domain family A member 3)
- SYDE1 (synapse defective Rho GTPase activating protein 1)
- UNC13B (unc-13 homolog B)
- GNA11 (G protein subunit alpha 11)
- EPHA2 (EPH receptor A2)
- ACTN4 (actinin alpha 4)
- KANK2 (KN motif and ankyrin repeat domains 2)
- AMOTL2 (angiomotin like 2)
- AGRN (agrin)
- PPIC (peptidylprolyl isomerase C)
- DAG1 (dystroglycan 1)
- CTNND1 (catenin delta 1)
- GLIS2 (GLIS family zinc finger 2)
- HSPB8 (heat shock protein family B (small) member 8)
- KIAA1217 (KIAA1217)
- SEMA3F (semaphorin 3F)
- SIX5 (SIX homeobox 5)
- GIPC1 (GIPC PDZ domain containing family member 1)
- SEPTIN10 (septin 10)
- HDLBP (high density lipoprotein binding protein)
- SNX33 (sorting nexin 33)
- LAMB2 (laminin subunit beta 2)
- GNG12 (G protein subunit gamma 12)
- RTKN (rhotekin)
- CNOT12 (CCR4-NOT transcription complex subunit 12)
- SCARA3 (scavenger receptor class A member 3)
- PTPRU (protein tyrosine phosphatase receptor type U)
- CARD10 (caspase recruitment domain family member 10)
- TSPAN9 (tetraspanin 9)
- ITGB5 (integrin subunit beta 5)
- LRIG3 (leucine rich repeats and immunoglobulin like domains 3)
- NCKAP1 (NCK associated protein 1)
- CDC42EP1 (CDC42 effector protein 1)
- SMTN (smoothelin)
- TEAD3 (TEA domain transcription factor 3)
- NR2F6 (nuclear receptor subfamily 2 group F member 6)
- BCAR1 (BCAR1 scaffold protein, Cas family member)
- ARHGEF17 (Rho guanine nucleotide exchange factor 17)
- PACSIN3 (protein kinase C and casein kinase substrate in neurons 3)
- MYO1C (myosin IC)
- SHB (SH2 domain containing adaptor protein B)
- FLNB (filamin B)
- RRBP1 (ribosome binding protein 1)
- LAMC1 (laminin subunit gamma 1)
- MAP4 (microtubule associated protein 4)
- ZNF205 (zinc finger protein 205)
- LAMA5 (laminin subunit alpha 5)
